# Sleep Apnea, Obstructive

Organism: Homo sapiens
Source: Harmonizome dataset HuGE Navigator Gene-Phenotype Associations
Set type: phenotype
Association: gene-phenotype associations by automated GWAS curation
Measurement: genetic association by text-mining

Genes (85):
- MC3R (melanocortin 3 receptor)
- HTR3C (5-hydroxytryptamine receptor 3C)
- ECE1 (endothelin converting enzyme 1)
- CRP (C-reactive protein)
- TCOF1 (treacle ribosome biogenesis factor 1)
- UCP2 (uncoupling protein 2)
- PTCH1 (patched 1)
- INSIG2 (insulin induced gene 2)
- MIF (macrophage migration inhibitory factor)
- EDN2 (endothelin 2)
- IRS1 (insulin receptor substrate 1)
- HTR3B (5-hydroxytryptamine receptor 3B)
- KCNN3 (potassium calcium-activated channel subfamily N member 3)
- NOS3 (nitric oxide synthase 3)
- EDN3 (endothelin 3)
- TRABD2B (TraB domain containing 2B)
- EDN1 (endothelin 1)
- FABP4 (fatty acid binding protein 4)
- NPS (neuropeptide S)
- NDN (necdin, MAGE family member)
- HTR3D (5-hydroxytryptamine receptor 3D)
- SERPINE1 (serpin family E member 1)
- HP (haptoglobin)
- PITX2 (paired like homeodomain 2)
- CYP2D6 (cytochrome P450 family 2 subfamily D member 6 (gene/pseudogene))
- HTR2A (5-hydroxytryptamine receptor 2A)
- FGFR2 (fibroblast growth factor receptor 2)
- HTR3A (5-hydroxytryptamine receptor 3A)
- FGFR3 (fibroblast growth factor receptor 3)
- ADRB1 (adrenoceptor beta 1)
- HCRTR2 (hypocretin receptor 2)
- PLEK (pleckstrin)
- LPAR1 (lysophosphatidic acid receptor 1)
- ADRB3 (adrenoceptor beta 3)
- ADIPOQ (adiponectin, C1Q and collagen domain containing)
- GGT1 (gamma-glutamyltransferase 1)
- CYBA (cytochrome b-245 alpha chain)
- MC4R (melanocortin 4 receptor)
- PMP22 (peripheral myelin protein 22)
- AGT (angiotensinogen)
- PHOX2B (paired like homeobox 2B)
- LEPR (leptin receptor)
- NOS1 (nitric oxide synthase 1)
- SHH (sonic hedgehog signaling molecule)
- IL6 (interleukin 6)
- EDNRB (endothelin receptor type B)
- SREBF2 (sterol regulatory element binding transcription factor 2)
- TNF (tumor necrosis factor)
- MSX2 (msh homeobox 2)
- RET (ret proto-oncogene)
- HIF1A (hypoxia inducible factor 1 subunit alpha)
- NOS2 (nitric oxide synthase 2)
- FGFR1 (fibroblast growth factor receptor 1)
- SLC6A4 (solute carrier family 6 member 4)
- TGFBR1 (transforming growth factor beta receptor 1)
- UCP3 (uncoupling protein 3)
- TFPI2 (tissue factor pathway inhibitor 2)
- BDNF (brain derived neurotrophic factor)
- IL1B (interleukin 1 beta)
- HTR2C (5-hydroxytryptamine receptor 2C)
- HLA-DQB1 (major histocompatibility complex, class II, DQ beta 1)
- ADRA1B (adrenoceptor alpha 1B)
- EDNRA (endothelin receptor type A)
- SREBF1 (sterol regulatory element binding transcription factor 1)
- LEP (leptin)
- MSX1 (msh homeobox 1)
- HTR1B (5-hydroxytryptamine receptor 1B)
- SLC2A4 (solute carrier family 2 member 4)
- CCKAR (cholecystokinin A receptor)
- ZFHX3 (zinc finger homeobox 3)
- ADRA2A (adrenoceptor alpha 2A)
- HCRT (hypocretin neuropeptide precursor)
- ADRB2 (adrenoceptor beta 2)
- HTR3E (5-hydroxytryptamine receptor 3E)
- PPARG (peroxisome proliferator activated receptor gamma)
- ACE (angiotensin I converting enzyme)
- NPY (neuropeptide Y)
- MTHFR (methylenetetrahydrofolate reductase)
- PTGER3 (prostaglandin E receptor 3)
- ASCL1 (achaete-scute family bHLH transcription factor 1)
- GABBR1 (gamma-aminobutyric acid type B receptor subunit 1)
- GDNF (glial cell derived neurotrophic factor)
- APOE (apolipoprotein E)
- LPL (lipoprotein lipase)
- GNB3 (G protein subunit beta 3)
